SRP-dependent cotranslational protein targeting to membrane (GO:0006614)
Caenorhabditis elegans, WormEnrichr library Coexpression Predicted GO Biological Process 2018

Set type: genes predicted for the term from their co-expression with genes already linked to it

Genes (200):
F56B3.11, ergi-1, ubc-18, tomm-40, mag-1, copz-1, emg-1, cebp-2, snr-6, mai-2, Y57E12AL.6, mrpl-55, W04C9.2, sdhd-1, elof-1, cks-1, C47G2.3, C07H6.2, coq-3, madf-2, pat-4, ZK795.3, unc-50, cwn-2, rer-1,
mrpl-16, arf-1, fkb-1, hmg-1.1, phb-2, sec-61.G, pph-4.1, T13F2.2, prdx-6, mrpl-39, ptps-1, cdkr-3, kal-1, Y57G11C.33, cox-17, pas-6, nduf-6, ubh-1, gna-1, arx-3, har-1, T27E9.2, lsm-7, tomm-20, trpp-1,
ndub-3, snr-1, sucl-1, ZK512.4, sftb-6, let-60, F45H10.2, ins-2, casc-3, mog-3, lpd-2, csc-1, rab-6.1, cox-7C, snr-5, Y54E10A.10, Y41E3.8, set-29, his-72, Y74C10AL.2, ubc-13, dad-1, ife-2, rfk-1, cox-4,
cri-3, sel-12, immp-1, C18A3.3, pbs-2, taf-13, tomm-7, etfa-1, aps-2, dpy-11, spcs-2, cuc-1, rnp-2, dhfr-1, cfim-1, hut-1, Y116A8C.30, mrps-7, R06C1.4, aps-1, art-1, rps-21, fkb-2, T03F1.12, snu-13,
mrps-12, mlc-5, dnj-9, nxt-1, cki-1, unc-62, rsp-4, emc-6, mif-3, mrps-18A, pqn-68, exc-9, F25G6.8, mxl-2, romo-1, pnpt-1, exc-4, JC8.4, F53E10.6, rps-27, Y54G11A.9, eif-6, Y48A6B.3, let-607, mrps-16,
ubl-5, rpb-7, trpp-3, snr-3, flh-2, his-74, tin-9.1, cox-5A, sgt-1, mig-2, phip-1, dhhc-1, arx-7, mrpl-20, C43E11.9, Y22D7AL.10, F26D11.1, cht-4, pdi-2, dpy-30, mlc-4, cup-2, C01G10.7, F49C12.11, cyn-5,
cox-6A, ergi-3, arx-5, ceh-16, M02B7.2, C34C12.8, rnf-121, arl-8, psme-3, arx-6, tfg-1, tac-1, mrpl-24, hpl-1, apg-1, spcs-1, cni-1, C56E6.2, R07E4.3, lsm-8, garr-1, blos-4, natb-1, vab-23, mtss-1,
Y54G2A.18, flwr-1, hsb-1, nfyb-1, ddp-1, csn-5, tin-13, ndab-1, F54E7.9, F37F2.2, trpp-5, lin-40, pfn-1, sec-61.B, lsm-4, hlh-14, fitm-2, sao-1, rpl-29, lin-26, lsm-6, serp-1.2, his-71, W09G3.8, sam-4
